Organism: Homo sapiens
Source: Enrichr library Rare Diseases AutoRIF Gene Lists
Set type: genes associated with a disease
Resource: https://amp.pharm.mssm.edu/geneshot/

Genes (24):
BCOR, CAD, CHD7, FRAS1, FREM2, GJA1, GJB2, GJB6, GJE1, HCCS, KCNJ10, KCNQ1, KIT, KMT2D, LAMB3, MFRP, MITF, NAA10, PEX2, PTPN11, SOX10, STRA6, WNT10A, ZFHX4

Set: Microphthalmia syndromic 9
